Transcription factor: FOXH1 (forkhead box H1)
Species: Homo sapiens
Database: TransmiR v3, ChIP-seq

Level 1: binding at a predicted promoter (73):
hsa-let-7c hsa-mir-10396a hsa-mir-10396b hsa-mir-10523 hsa-mir-1203 hsa-mir-12128 hsa-mir-12136 hsa-mir-125b-2 hsa-mir-1263 hsa-mir-1305 hsa-mir-132 hsa-mir-143 hsa-mir-145 hsa-mir-181a-1 hsa-mir-181b-1 hsa-mir-204 hsa-mir-208b hsa-mir-2909 hsa-mir-29a hsa-mir-29b-1 hsa-mir-30a hsa-mir-3133 hsa-mir-3150a hsa-mir-3159 hsa-mir-3169
hsa-mir-3622a hsa-mir-3648-2 hsa-mir-3680-2 hsa-mir-371a hsa-mir-372 hsa-mir-373 hsa-mir-3919 hsa-mir-3921 hsa-mir-4258 hsa-mir-4262 hsa-mir-4266 hsa-mir-4300 hsa-mir-4329 hsa-mir-4426 hsa-mir-4435-1 hsa-mir-4476 hsa-mir-4477a hsa-mir-4478 hsa-mir-4519 hsa-mir-4540 hsa-mir-4699 hsa-mir-4726 hsa-mir-4758 hsa-mir-4770 hsa-mir-4794
hsa-mir-5003 hsa-mir-5194 hsa-mir-548am hsa-mir-5684 hsa-mir-5692b hsa-mir-582 hsa-mir-6073 hsa-mir-6512 hsa-mir-663a hsa-mir-6717 hsa-mir-6724-2 hsa-mir-6724-4 hsa-mir-6772 hsa-mir-6774 hsa-mir-6775 hsa-mir-6806 hsa-mir-6880 hsa-mir-7106 hsa-mir-7704 hsa-mir-7706 hsa-mir-7844 hsa-mir-922 hsa-mir-99a

Level 2: binding at a promoter supported by high-throughput data (4):
hsa-mir-4485 hsa-mir-548f-1 hsa-mir-604 hsa-mir-938
